# ETS1 (ETS proto-oncogene 1, transcription factor)

Organism: Homo sapiens
Source: ChEA3 tissue library, endocrine glands
Content: genes co-expressed with the factor in samples of this tissue

Co-expressed genes (300):
ELK4 RESF1 BIRC3 DOCK10 BCL2A1 INSYN2B TNFAIP3 ADAMTS1 PRKCH CEP72 HELZ2 TENT4A GPR68 PALM2AKAP2 CDC25B HAPLN3 TRIO SWAP70 CCR7 S1PR4 EHBP1L1 PLCXD2 CSGALNACT2 ZNF217 HLA-E
NCOA3 PTPRC SNX18P14 LITAF IKZF1 TRAM2 RNF169 GPR174 ZBTB18 STK17B ELK3 CAMK4 NR3C1 NUP98 TIGIT ASXL1 MSL2 IER5 RP11-288C17.1 SMAD3 EDEM1 DIS3 ZFC3H1 LPXN GFI1
IPO7 NOTCH1 CTLA4 P2RY10 KLF7 UBASH3A LRCH1 BNC1 ACSL5 IL10RA MALT1 ANGPTL2 PLCG1 AC008522.1 DIDO1 TIMP2 DUSP4 SP1 CDCP1 RGPD8 NBPF19 BASP1 PICALM MFHAS1 BACH1
CDK17 EPHA2 MAML2 NBPF10 PLPP4 WDFY1 IL16 SH2D1A ITPRID2 AKNA FMNL3 THEMIS2 DTHD1 CTD-2010I16.1 AGRN LHX1 CD44 DOCK2 SIT1 USP24 NLRC5 ANKRD50 RPL32P1 SKI CASP4
RUNX1 LRRC8C GBP5 PPP1R18 PFKFB3 AC093616.4 ZNF831 ZAP70 JAK1 FOXL1 SERPINB7 ITGA4 IGHJ3P SH3PXD2A TNRC18P1 PHIP ARHGAP29 ADGRL4 TOX2 GLI3 TAMALIN DNHD1 LAMC1 OSBPL10 AKT3
SMAP2 ADCY7 PDCD1LG2 RP11-402J7.2 WIPF1 MYEOV KDM7A CHST11 AKAP12 SPANXC STK24 LVRN SPANXD DDI2 KCNAB2 TRIM22 PELI1 TRBC1 RASA3 RASSF5 PTGDR OSBPL8 ARHGAP30 ATM AL109923.1
IRF7 KLF2 MYO1E CXCR6 POU2F2 AC005336.4 SLC4A7 NFE2L3 SLC6A15 EHD4 STAP1 SPEN ARHGAP23 ANKRD33B RP1-315G1.1 PTPRJ SPANXA1 SPANXA2 DKK3 TP53TG5 E2F7 AL513122.1 BOD1L1 IL12A ARAP3
KLRC4 KRT8P12 PIM3 ULBP2 LYPD6 CDH13 CYP4F11 NLRP1 MAGEC3 SIRPG SPRED2 RUNX2 ATP2A3 CTD-2083E4.5 RP11-496I2.5 EPB41L2 LA16C-60H5.7 CFH TBC1D9 CYTIP CR2 SATB2 ODAD2 FKBP15 COL12A1
MMP1 RGMB TBC1D8 RPS20P15 KRT79 CCR2 MID1 HTRA1 IL13RA2 LHFPL2 XPO1 THBD NID2 SPANXB1 ARL14EPL MYOCD NAPSB RAI14 ANAPC1 PPP3R1 AC171558.3 RASSF2 MBNL1 SF3B3 PTPN1
SLFN5 VMP1 HMGA1P1 TASOR2 AGAP1 ZSWIM6 MGLL COLEC10 TMEM14EP GIMAP6 G3BP1 DGKH SPATA31C2 CD3D MICAL2 NLRP10 GDI2P2 RICTOR MRC2 UBA2 PPP1R16B OR4Q1P RP11-95M15.2 ERBIN MAGEB1
CSN1S1 EIF4G2 IL24 TAP2 CLDN14 NAP1L4P1 IGHV1OR15-6 FEM1B COL7A1 TM4SF1 HAUS6P2 RASSF8 CD3E ABHD17C FDCSP CD2 TNFRSF10B AHNAK ANKRD61 RP11-697E23.1 DKK1 DNMT3B LRRC18 HIVEP1 RP11-294C11.7
PREX1 MCTP1 SIRPB1 TEAD1 OR11J2P A4GALT CBLB LINC00431 DDX43P1 CSN3 LFNG NBPF9 WSCD1 RP11-294C11.1 KLRB1 RTTN TGM2 SLC35F2 AJAP1 EGFR RPS3P2 RP11-551G24.2 RELN SLC5A4 EIF2A
